Organism: Homo sapiens
Source: miEAA, GO Annotations indirect mature

microRNAs (32):
- hsa-let-7a-5p
- hsa-let-7b-5p
- hsa-let-7c-5p
- hsa-let-7d-5p
- hsa-let-7e-5p
- hsa-let-7f-5p
- hsa-let-7g-5p
- hsa-let-7i-5p
- hsa-miR-1207-5p
- hsa-miR-196a-5p
- hsa-miR-202-3p
- hsa-miR-2110
- hsa-miR-296-3p
- hsa-miR-3150a-3p
- hsa-miR-3927-3p
- hsa-miR-4450
- hsa-miR-4458
- hsa-miR-4500
- hsa-miR-450a-2-3p
- hsa-miR-4650-3p
- hsa-miR-4655-5p
- hsa-miR-4736
- hsa-miR-4763-3p
- hsa-miR-499b-5p
- hsa-miR-6763-5p
- hsa-miR-6810-5p
- hsa-miR-6831-5p
- hsa-miR-6857-5p
- hsa-miR-7150
- hsa-miR-877-5p
- hsa-miR-92a-1-5p
- hsa-miR-98-5p

microRNA set: cardiac right ventricle formation (GO:0003219)
